establishment of protein localization to membrane (GO:0090150)
Homo sapiens, miEAA, GO Annotations indirect mature

microRNAs (198):
hsa-miR-492, hsa-miR-545-3p, hsa-miR-92b-5p, hsa-miR-599, hsa-miR-3923, hsa-miR-4284, hsa-miR-217-5p, hsa-miR-6805-3p, hsa-miR-2681-5p, hsa-miR-204-5p, hsa-miR-4438, hsa-miR-4648, hsa-miR-6807-3p, hsa-miR-3150a-3p, hsa-miR-4638-5p, hsa-miR-4430, hsa-miR-107, hsa-miR-877-3p, hsa-miR-1233-5p, hsa-miR-4716-3p, hsa-miR-92a-3p, hsa-miR-103a-3p, hsa-miR-3691-5p, hsa-miR-93-5p, hsa-miR-4654,
hsa-miR-375-3p, hsa-let-7a-5p, hsa-miR-6807-5p, hsa-miR-1343-5p, hsa-miR-5688, hsa-miR-1908-5p, hsa-miR-5698, hsa-miR-6499-3p, hsa-miR-4488, hsa-miR-211-5p, hsa-miR-6785-5p, hsa-miR-3145-3p, hsa-miR-6787-3p, hsa-miR-4769-5p, hsa-miR-145-5p, hsa-miR-20a-5p, hsa-miR-20b-5p, hsa-miR-4779, hsa-miR-4739, hsa-miR-26b-5p, hsa-miR-615-5p, hsa-miR-143-5p, hsa-let-7b-5p, hsa-miR-328-3p, hsa-miR-509-3-5p,
hsa-miR-1237-5p, hsa-miR-186-5p, hsa-miR-26a-5p, hsa-miR-5590-3p, hsa-miR-6513-3p, hsa-miR-1244, hsa-miR-30e-5p, hsa-miR-129-5p, hsa-miR-6763-5p, hsa-miR-195-3p, hsa-miR-6741-3p, hsa-miR-4485-5p, hsa-miR-20a-3p, hsa-miR-5006-3p, hsa-miR-595, hsa-miR-378a-5p, hsa-miR-7154-3p, hsa-miR-6825-5p, hsa-miR-4735-5p, hsa-miR-4722-5p, hsa-miR-16-2-3p, hsa-miR-658, hsa-miR-5197-3p, hsa-miR-25-5p, hsa-miR-4524a-3p,
hsa-miR-6507-3p, hsa-miR-6832-3p, hsa-miR-4763-5p, hsa-miR-140-5p, hsa-miR-3180-3p, hsa-miR-6716-5p, hsa-miR-6516-5p, hsa-miR-744-5p, hsa-miR-7156-3p, hsa-miR-6795-5p, hsa-miR-324-3p, hsa-miR-1301-3p, hsa-miR-30c-5p, hsa-miR-132-5p, hsa-miR-1307-3p, hsa-miR-6731-5p, hsa-miR-299-5p, hsa-miR-520a-5p, hsa-miR-216b-3p, hsa-let-7c-5p, hsa-miR-6887-5p, hsa-miR-495-3p, hsa-miR-149-3p, hsa-miR-504-3p, hsa-miR-6816-5p,
hsa-miR-30b-5p, hsa-miR-3652, hsa-miR-519c-3p, hsa-miR-451b, hsa-miR-1304-3p, hsa-miR-6883-5p, hsa-miR-450b-5p, hsa-miR-579-3p, hsa-miR-106b-5p, hsa-miR-17-5p, hsa-miR-148a-3p, hsa-miR-325, hsa-miR-106a-5p, hsa-miR-3180-5p, hsa-miR-663a, hsa-miR-519b-3p, hsa-miR-30d-5p, hsa-miR-5047, hsa-miR-1321, hsa-miR-6847-5p, hsa-miR-519a-3p, hsa-miR-320a-3p, hsa-miR-4713-5p, hsa-miR-455-3p, hsa-miR-139-3p,
hsa-miR-6815-3p, hsa-miR-6890-3p, hsa-miR-3194-3p, hsa-miR-196a-3p, hsa-miR-6849-5p, hsa-miR-4756-5p, hsa-miR-432-3p, hsa-miR-132-3p, hsa-miR-509-5p, hsa-miR-1913, hsa-miR-7852-3p, hsa-miR-5691, hsa-miR-1286, hsa-miR-3680-3p, hsa-miR-525-5p, hsa-miR-8085, hsa-miR-149-5p, hsa-miR-759, hsa-miR-4270, hsa-miR-4755-5p, hsa-miR-143-3p, hsa-miR-4697-5p, hsa-miR-3175, hsa-miR-3681-5p, hsa-miR-873-5p,
hsa-miR-3180, hsa-miR-7845-5p, hsa-miR-4775, hsa-miR-335-5p, hsa-miR-3149, hsa-miR-507, hsa-miR-6867-3p, hsa-miR-4703-3p, hsa-miR-6778-5p, hsa-miR-191-5p, hsa-miR-141-5p, hsa-miR-33a-5p, hsa-miR-329-5p, hsa-miR-6789-3p, hsa-miR-939-5p, hsa-miR-590-3p, hsa-miR-3196, hsa-miR-3178, hsa-miR-6794-5p, hsa-miR-142-5p, hsa-miR-4797-5p, hsa-miR-302c-5p, hsa-miR-4728-5p, hsa-miR-6787-5p, hsa-miR-6877-5p,
hsa-miR-4258, hsa-miR-629-3p, hsa-miR-122-5p, hsa-miR-7151-3p, hsa-miR-4520-3p, hsa-miR-4418, hsa-miR-526b-3p, hsa-miR-3135b, hsa-miR-3940-3p, hsa-miR-4441, hsa-miR-4446-5p, hsa-miR-623, hsa-miR-4707-3p, hsa-miR-6754-5p, hsa-miR-5693, hsa-miR-30a-5p, hsa-miR-3191-3p, hsa-miR-7-1-3p, hsa-miR-6821-5p, hsa-miR-557, hsa-miR-7-2-3p, hsa-miR-4767, hsa-miR-519d-3p
